Organism: Mus musculus
Source: miEAA, GO Annotations indirect mature

microRNAs (8):
- mmu-miR-10a-5p
- mmu-miR-10b-5p
- mmu-miR-124-3p
- mmu-miR-290a-5p
- mmu-miR-292a-5p
- mmu-miR-339-5p
- mmu-miR-541-5p
- mmu-miR-706

microRNA set: regulation of acid-sensing ion channel activity (GO:1901585)
